JNK signaling pathway (JNK pathway)
Therapeutic Target Database, clinical trial target



Drugs by highest clinical status
Phase 2: REN-1654 (modulator)
